GO term: male meiosis chromosome segregation
Species: Homo sapiens
Database: Gene Ontology annotations
Description: The cell cycle process in which genetic material, in the form of chromosomes, is organized and then physically separated and apportioned to two or more sets during the meiotic cell cycle in a male.
Identifier: GO:0007060
Parent terms: is a meiotic chromosome segregation; part of male meiotic nuclear division
Child terms with annotated genes: male meiosis chromosome separation (1)
Aspect: biological process
Evidence codes: IBA biological aspect of ancestor; ISS sequence or structural similarity

Genes annotated directly (2):
- MEIKIN (meiotic kinetochore factor): involved in, ISS; IBA
- TEX11 (testis expressed 11): involved in, IBA

Further genes annotated to more specific terms (1):
- M1AP (meiosis 1 associated protein)
